# barbed-end actin filament uncapping

Organism: Gallus gallus
Source: Gene Ontology annotations
Aspect: biological process
Evidence codes: IEA electronic annotation

The removal of capping protein from the barbed (or plus) end of actin filaments to free the ends for addition, exchange or removal of further actin subunits.

Genes annotated directly (1):
- CARMIL1 (capping protein regulator and myosin 1 linker 1): involved in, IEA

Identifier: GO:0051638
Synonyms: barbed end actin filament uncapping; barbed end F-actin uncapping; barbed-end F-actin uncapping; plus end actin filament uncapping; plus end F-actin uncapping; plus-end actin filament uncapping
Parent terms: is a actin filament uncapping
